Organism: Homo sapiens
Source: Harmonizome dataset Hub Proteins Protein-Protein Interactions
Set type: hub protein
Association: protein-hub protein associations from aggregated protein-protein interaction data
Measurement: association by data aggregation

Genes (180):
WDR12, PMS2, CCT5, MZB1, NME2, STRN3, IGSF5, HEBP2, RYR3, PPP2R5C, SGO1, CACNA1C, TMEM156, CAMK4, TGFBR2, HNRNPL, RELA, PRKCI, CDC6, CCT7, MRPS9, GOLGA2, ACTG1, CCT2, VCP,
PRKCA, RASD1, PPP2R1B, STK24, HDAC5, CDK6, CCNG1, TRIP13, RACGAP1, MAPT, SPRY2, MAP2K2, CEP43, RHO, AXIN2, BTBD10, TP53, DNM2, MTCL2, CDC5L, PPP1R17, SIK2, PDCD10, STRN, STRN4,
PPFIA2, XRCC5, NXN, SET, ABL2, PPP2R2C, STRIP1, F11R, KSR1, PPP1CA, TSC2, JAM3, BEST1, ITGB1, LCK, MOB4, PTN, MRPS26, DPT, PPM1B, CTTNBP2, PPP2R5A, APC, GRIN1, INSR,
PPP2R5B, CFL1, EIF4EBP1, JAK2, TRAF3IP3, NEFL, STK26, APLP2, CCT8, CXCR2, MAP2K1, SARS1, STAT5A, PRKCD, MAPK14, PRKCB, PPP2R2A, GABARAP, TLX1, CCNG2, ARL2, PDXK, RRAS, BCL2, GRIN2B,
CCT3, CAD, PPFIA3, BMPR1B, ADRB1, PPME1, SIKE1, PACS1, IMPG2, SGO2, CDK2, CSNK2A1, CSNK1A1, PPP2R2D, EIF2AK2, PAK1, FCAR, PRKCZ, PPP2R5E, MAPK1, SGK1, VDR, KIF23, DVL3, CTTNBP2NL,
PPFIA1, PPP2R1A, ISYNA1, NEFM, PPP2R3A, HDAC7, NUAK1, STK25, AKT1, CPEB4, STAT5B, ADCY8, DYNLL1, MAP3K2, SRC, TBCD, RHOB, PXN, GABARAPL1, TUBA1A, SCHIP1, GAD1, HDAC4, IGBP1, FAM184B,
NKD1, PPP2R5D, GABRB3, ETF1, DUSP1, SERPINA3, AKAP9, HTT, EGFR, IER3, BBS7, SLMAP, CCT4, NOS2, CASP3, TCP1, AXIN1, YWHAB, EPHA5, SCN2A, MAPK3, PPP2R3B, RBL2, EEF2, JAM2,
RPS6KB2, RPS6KB1, CCT6A, AKT3, PRKCG

Gene set: PPP2CA
protein phosphatase 2, catalytic subunit, alpha isozyme. This gene encodes the phosphatase 2A catalytic subunit. Protein phosphatase 2A is one of the four major Ser/Thr phosphatases, and it is implicated in the negative control of cell growth and division. It consists of a common heteromeric core enzyme, which is composed of a catalytic subunit and a constant regulatory subunit, that associates with a variety of regulatory subunits. This gene encodes an alpha isoform of the catalytic subunit. [provided by RefSeq, Jul 2008] (NCBI Entrez Gene Database, 5515)
Link: http://www.ncbi.nlm.nih.gov/gene/5515
